Gene set: stem
Species: Homo sapiens
Database: Harmonizome dataset GeneRIF Biological Term Annotations
Description: The main trunk of a plant; specifically: a primary plant axis that develops buds and shoots instead of roots. (BRENDA Tissue and Enzyme Source Ontology, BTO_0001300)
Set type: biological term
Association: gene-biological term associations from literature-supported statements describing functions of genes
Measurement: association by literature curation

Genes (1288):
NKX3-1 CDT1 FLT3LG ALDH1A3 TRPV4 SCARB1 CALCA PDGFA VHL SNAI2 MIR152 BCL2L1 CTCF NAE1 PDS5B MIR199A2 USP1 IDO1 VWF EGFR NTRK1 AXIN1 CXCL3 IL3RA CD47
PRKCE CXCL16 GDF2 PTN ADIPOR2 HDAC6 TNFSF13B BACE2 FOXM1 SAMHD1 CXCL5 ELL3 IFNG HMGB2 MSTN TWIST1 CD24 MIR23B CCR6 PIWIL2 IGF1R VIM CTBP2 FLI1 SPAST
NEUROG2 CD33 P2RX5 ID2 CDX2 PRKACA SSH1 LOXL2 WNT3 KRT18 HNRNPUL1 DCX COMP HSPA8 KIR3DL1 DPYSL3 AURKB CTLA4 PLAGL1 KLF1 ABCC5 GYPC C3AR1 TUT4 DKK3
TBL1X AXL TACSTD2 SPHK1 CDKN1A VAPB XBP1 HDGF ADORA1 MIR181A2 SPRY2 SLC2A1 FLT4 MAPT ELAVL1 DLGAP5 RUVBL2 IL17A IGF2BP1 MIR20B KIR2DS5 MIR448 KCNN4 CSF2 RXRG
RBX1 MTHFR AQP9 SOD2 LHX8 ABCB5 HSPD1 MSR1 ATRX KRT20 BMP7 PRKCD PCGF2 ATXN3 IL12B TERT THRA MIR335 PIN1 NFKB1 FASLG TBX3 SMARCD3 PAFAH1B1 CFTR
OLIG2 H2AZ1 MIR218-1 MECP2 WNT7A MIR612 BMI1 MAGED1 LIF CSF2RA IFT88 MDK ITGAL TIMP1 PTPRQ MIR378A KDM5A ZFP42 MBL2 KIT ATP7B POLR3G AGO3 SMAD5 UGT1A
ACKR3 MIR126 S100B SATB1 PPP2CA TAF4 TCF7L2 SP7 MGMT BST1 APEX1 STEAP2 XRCC6 BMP4 MAD2L1 MIR18B MCAM SIPA1 SLIT2 OLFM4 NCAM1 L1CAM MIR29B1 LMX1A ETS2
FANCL TLX1 ZNF521 HOXC10 HES1 EFEMP1 CCN3 WNT4 HES5 HPSE EFNA1 RPL39L RB1 TP53 OSR1 ANGPT1 TSHR ACT JAG1 WNT1 APP LEPR TNF NTN1 SF3B1
MAP1LC3A KCNQ1OT1 NCR3 MACROH2A1 MAP3K8 DEPTOR RXRA TBX1 TNFRSF11A SOX9 DLL1 TH EZR ADM PSMD10 EPOR AMH GFER CCNK ADORA2A GATA6 MIXL1 RBL1 AIMP1 TFRC
APOE TGFBR3 VCAN TSPO MIR134 ABCB1 TFPI ALOX12 KRT8 TNFRSF10A FMR1 NRP1 DCLK1 WNT5A NGF BTC TWNK CA9 FOXG1 GOLIM4 BMP6 ZMPSTE24 LRRK2 DNMT1 CCL7
TAF3 CBFB SNCA ANPEP CMAHP ICOS CDK12 GPC3 SEMA3A TXN SNAI1 PTX3 ERBB2 MYBBP1A PIM1 KDM2A WNT2 MELK FANCA NSD1 GDF11 IFNB1 FEV PALLD AGO1
MT-TK KRT15 PDCD4 CD200R1 LEFTY1 CYP2C19 DHH PSCA HLA-C INHBA GPC4 LAMA5 SCAI CXCL14 LMO2 MIR205 NTF3 CD63 GSTP1 CXCR1 RET CSK HOXA1 FLT1 NRG1
MIR520H SOX5 MIR519C DHCR24 HMGA2 ABCC2 PTPA MMP25 MICU1 MMP9 MAP3K1 SFRP4 DDX43 ICAM1 IRAK1 CDH1 SRC COL1A1 MIR486-2 RREB1 MIR210 FCER1A MME PRMT5 PTPN2
PTHLH SQSTM1 GPLD1 RUNX2 RELA CHRD B2M SEL1L BRD7 MIR371A AHR NES PSMD11 CKAP2L CDH2 NOTCH3 VEGFA MIR200C MIR26A1 MEIS1 IL7 WIF1 BCR CTNNBIP1 CD200
LBP BSG GPM6A MMP10 RBAK MIR204 FPR1 LILRA6 RBM14 LXN SCN5A VTCN1 LRP6 HIF1A CD4 ELN ELK1 GLI1 KEAP1 PIK3R1 MIR1-1 PDGFD GRN NFE2L2 GRIA2
ACVR1 ITGAM NANOGP1 RALA MIR302B NPPB CSNK2A1 ACLY OGG1 CCR5 ESRRA TERC XYLT1 EGF NFYA MIR214 GLI3 BCL2L2 ITGB5 NCR2 ECI2 HLA-DPB1 CXCL12 DLL4 IL2
MIR145 MIR29A ATM MIR107 CDK1 JUN PRKN PDK3 TNFAIP6 G6PD FXYD5 MIR22 CHST6 CYBB CLDN6 EED KRT10 CCNA1 MIR373 IL32 SIRT1 CFH ZNF423 DDX4 S100A4
PDK1 CRP LRIG1 AKT1 SMAD3 GMFG CCL5 HEY1 SOD1 ALK TNFRSF1B PDGFRB HMGA1 TP73 HES3 NHEJ1 MIR155 HOXA10 PSEN1 PIK3CA PDGFB SFRP1 FGF4 CHD7 SELE
DARS2 LMNA NONO MIR181A1 CADM1 BUB1B CXCL6 F2RL1 MIR429 ACAN MET ACVRL1 RAC1 LYN ITGAV HOTAIR IHH FOXO1 ANXA2 ASCL2 ASNS OSBPL5 MIR192 EFNA2 LYL1
PCGF1 CDH5 MIR193A PCDH11X MLH1 CDC42 RARB PRL PIP5K1C SPP1 PADI4 HMMR MIR31 E2F1 DEFA5 CFLAR SERPINE1 SDC1 IGHG1 HBEGF ADH5 DLX5 TGFB2 VSX2 SERPINF1
FAP TLR1 KIR2DL3 TIMP2 MIRLET7F1 RBL2 FABP7 TARBP2 HLA-B NR5A2 CNTF MAP3K7 RAD9A CCR2 HAX1 DSG3 TNFSF13 CTAG1B GSTA1 OPRM1 APC TINF2 RBFOX2 NEUROD1 MIRLET7C
PPARD CDK8 GDNF SOX17 UCP2 LINC-ROR THRB NOS2 MEN1 CDK4 ZEB2 TLR2 HOXA9 MYC ING5 KIR2DS4 PODXL KDM6B DOCK8 RAET1L RBFOX1 CDCP1 BIK CXCR4 PTH
ENTPD1 GPR84 DPPA5 TGFB3 TGFBR1 EPHA2 KIR2DS3 HLA-DRB1 DUX4L1 REXO1 MAPK3 PIGA ESM1 MYOCD APLNR IFNGR1 GHRL NT5E PIK3CG FZD9 HBB TAL1 SALL4 SOX10 NGFR
IGF2 MECOM ADRB2 MIR125A CDK2AP1 CD164 LAMC1 NR4A2 BMP15 FGFR2 PCID2 APBB2 POU5F1B ETS1 CSF1 NOG POSTN LAMA1 HSPB1 TGFB1 BMP2 HPRT1 FGFR3 MBD6 SMAD6
IL6R DICER1 CBX3 FANCC IL6 CSPG4 WNT5B MAPK14 HMOX1 LLGL1 IKBKB TGFBI SLC2A2 GPM6B TGFA MIR10B TRPC4 ACRBP CYP26A1 NOS1 ADAM17 RUNX1 BDKRB2 NOTCH1 KAT2B
TLX2 DPP4 MPL MIR495 SART3 JAK2 ABL1 DAZL LIFR IGFBP2 OTX2 F8 COL2A1 GNAS RARA PPP1R1B CLEC12A KAT5 IDH2 NANOGP8 DROSHA PROM1 BCL2 CSF3R BGLAP
RAC2 MIR16-1 REST POGLUT1 SMAD4 HLA-A PLK1 DIO3 CD274 SFN CHEK2 PITX2 SELENON SRSF3 PHOX2B COL3A1 HSP90AA1 PTPRZ1 GRK5 MIR520D TNFRSF1A PTGS2 FEZF2 ARG1 MMP14
TAC1 NR1H3 ITGB3 MIR138-1 PDGFRA PTEN EPAS1 CLECL1 PTBP1 S1PR5 SOD3 CTNNB1 DSPP PPM1D CD93 KLK1 SPI1 MBNL2 HLA-G GPX3 F2 GATA4 AURKA ARTN CRKL
SNRPN HSP90AB1 FN1 MIR26B SMPD3 KCNQ1 ARRB2 C3 CCNB3 MC1R NRAS MYCN DCN LIN28A CAV3 CD209 BMPR2 PLAUR SLC22A1 ABCC1 FGR CEBPD CDKN2B SMAD1 DRAM1
CD300A GLIPR1 MCFD2 CDH3 ADIPOR1 HOXD12 HDAC2 EFNB2 SOCS3 SMAD7 ITM2A RN7SK FGF20 SATB2 LEFTY2 CD28 TNC RGS5 LDB1 LAMC2 EZH2 MIR143 FBXW7 TGFBR2 CXCL10
STAT5A VDR ADGRG1 MIR302A PDX1 HCK ITGB1 CYP2C9 BHLHE40 HEXIM1 WT1 NELL1 SLAIN1 GRM5 UCHL1 HSPA1L WWTR1 TNFAIP3 MIR100 MIR17 MIR99A FGF21 IL1RAP MAFA KAT6A
MBNL1 SGCA CD38 PAF1 WNT7B CLU KIN ZNF703 FGF10 KMT2D ALPL KDR SOX1 FZD6 BRCA1 CDH11 IDH1 ACE CENPA NF1 CYP3A5 ITGA4 ATF5 CXCR3 GDF3
TLR4 TEK DNMT3A TRIM8 ERVW-1 PTPN11 ANGPT2 EWSR1 TRIM71 KDM6A FANCD2 SOX11 ABCC3 CXCL11 TFE3 HOXD11 MAPK8 INHBB DNMT3B HTT IL15 FSHR PDE6B ANP32A DARS1
CD40LG FOXO3 MIR517A TWIST2 WNT3A HOXB4 MIR200A EVX1 LTB4R2 LTBP3 ZEB1 BMP3 MVP PTK2B DAZ1 IL1B MGST1 MMP13 IL5 DEK COL7A1 ARHGAP1 SOCS1 CD44 NOX1
FOXP1 UGCG CTSF ESR1 TNFRSF19 TGM2 PARP1 MIR140 CYP2B6 GATA2 PIEZO2 ZHX3 PTPRC ASPN THPO MIR194-1 MIR196A1 SPARC ERP29 PUM2 SMN1 LGALS1 FUT4 MKX IGF1
NOD2 NPM1 GSK3B ROR1 MIR181B1 NRDC TET2 HNF4A HK2 MIR141 GRM4 EPHA4 MIR137 EPCAM CLDN3 MIR375 CRTC1 FGF2 LEP APLN LILRB2 AGTR1 E2F3 SLC6A4 BBC3
AR TLR3 VTN MIR486-1 SLIT1 EIF1AX F3 SELL CD27 PRKCA ISL1 ITGA5 HBG1 LSM10 LAMP1 MS4A1 MTOR TOP3A MDM2 MIR135B ITGB2 LTB4R NKX2-5 KDM2B H19
MIR512-1 HOXA11 CLEC11A GSTM1 CAMTA1 SRI KRT19 LFNG NFE2 CXXC1 C5 MIR9-1 PLXNB1 SLIT3 JAM3 ALCAM TLR9 RHCE SMYD2 NPAT NR5A1 BMX CTSB GJA5 PHC1
ERAS CDX4 MIR34A AMELX IL2RA SLC2A3 CCN1 MAGEA1 ARRB1 RAPGEF3 XRCC4 FGF7 CDKN2A ADORA2B GRIA1 CCND2 KLF2 PIK3C2B TET1 EVI5 ADRB3 CD14 FZD4 LAMA3 VCAM1
PRKAA2 KRAS TLX3 MMP2 CD96 CSF3 PRKD3 PICALM UBAP2L PAX3 THBD PPARG TMEM18 MIR148A NEUROG1 ALDH1A1 IGFBP4 USH1C CGA NOD1 CASQ2 ELF4 CXCR2 FCGR3B TXN2
GNL3 PGF PAX6 PTCH1 LGR5 CRIPTO ATOH1 LGALS3 KLF4 MYT1L SFPQ SOX2-OT MIR124-1 ELANE SUPT20H NANOG RMST STAT5B PDCD1 CD9 NAP1L4 ROCK1 CPSF2 IL10 MAPKAPK2
BAX CCND1 FOLH1 A2M BDNF ASPM NODAL NACC1 ABCA5 WWP2 F5 AGO2 CBX4 FOXP3 BIRC6 AGER PHLDA1 NPPC KCNH1 EPHB2 NNAT KIR2DS1 PCSK9 MRTFA POU5F1
NR2E1 MIR106B DLK1 TBXT IL16 ADAM12 ITGA9 MIR125B2 ANXA2R FGFR1 TPP1 UPK2 HBE1 ID1 MIR99B MIR10A MIR20A TMPRSS2 ZFX CASP3 ESR2 CLEC7A CD34 NR3C2 DIDO1
NLRP3 MIRLET7A1 CXCR6 ENG EGLN1 TMSB4Y SLC5A5 GJA1 MCL1 NOTCH4 DIABLO EDN1 MUC1 CTSK NOS3 CRH APOA1 MYD88 BLK LAMB3 ESRG C4B PPARA S1PR1 PPBP
IL3 PF4 JAM2 BCRP1 IL18 ITGA2 MSI1 TMSB4X MAPK1 DGCR8 MIR203A PRNP KIR3DS1 NEUROG3 NEWENTRY GSK3A MIR21 FGF1 EID1 FGD1 CDKN1B ATG4A SUZ12 DBH TOP2A
MIR122 JARID2 PRRX1 EGR1 OSM HCN4 ITGA6 LPAR5 ANGPTL5 XRCC1 SS18 HTR2A CHI3L1 TIMP3 TLR6 LIN28B PRKAB1 F2R YAP1 SLC27A3 ATAD3A LDHA HAMP CXCL8 NFKBIA
MIR125B1 MAML2 GMNN ABCG2 TPBG FOXA2 TRPC1 MIF MIR27B DKK1 PHF1 ITGA7 SOX2 UTF1 ADIPOQ RUNX1T1 AKT2 SHH MMP1 NUMB ERCC2 MIR519A1 YES1 MIR30C2 GATA3
MIR133A1 CARM1 UCP1 XIST GAS1 SCRG1 KLF9 LPAR4 SALL1 SP1 STEAP1 MIR574 CHEK1 GARS1 NRBP2 COL10A1 RUNX3 PHF19 CXCL1 PAWR RHOA XRCC3 ABCC4 STAT3 STK11
HGF F2RL2 DDX3Y PCDH11Y EFNB1 IL4 GAS7 USP7 CCNE1 TRPV2 TLR5 ALDH2 E2F2 THY1 ADAM28 ERG TRB CHRNA7 ACTA2 NOTCH2 MUC5AC HAS2 CASP8 CEBPA P2RX7
COL1A2 MMP8 NUP98 TLR10 LOX TP63 MSX2 GDF15 HSPA1A CGRRF1 LMO4 ATAD3B SHC1 ASXL1 BRCA2 BIRC5 DMD ITGAX KDM1A KITLG MIR146A CD1D SSX2 NLRP2 ASF1A
ANXA1 HSPA5 P2RY11 ADRB1 GNL3L NOX4 NTRK3 MSRA SELP AFF1 HDAC4 TRPC3 HLA-E BRAF EGR2 RHOC PHLPP1 CCL20 ANGPTL4 TNFSF10 CREB1 ERBB3 AKAP8 CAV1 SBDS
SMAD2 TNFRSF8 FLT3 PRELP SERPINB9 MIR93 TNFRSF10B KMT2A ADCYAP1 FLCN FPR2 ARID1A PTK2
